Gene set: spinal cord development
Species: Homo sapiens
Database: Harmonizome dataset GO Biological Process Annotations 2023
Description: The process whose specific outcome is the progression of the spinal cord over time, from its formation to the mature structure. The spinal cord primarily conducts sensory and motor nerve impulses between the brain and the peripheral nervous tissues. (Gene Ontology, GO_0021510)
Link: http://amigo.geneontology.org/amigo/term/GO_0021510
Set type: biological process
Association: gene-biological process associations from curated gene annotations
Measurement: association by literature curation

Genes (13):
- DBX1 (developing brain homeobox 1)
- DLL1 (delta like canonical Notch ligand 1)
- GLI2 (GLI family zinc finger 2)
- LOXL3 (lysyl oxidase like 3)
- NF1 (neurofibromin 1)
- PKD1 (polycystin 1, transient receptor potential channel interacting)
- PKD2 (polycystin 2, transient receptor potential cation channel)
- RELN (reelin)
- SOX11 (SRY-box transcription factor 11)
- SOX12 (SRY-box transcription factor 12)
- SOX4 (SRY-box transcription factor 4)
- VIT (vitrin)
- ZPR1 (ZPR1 zinc finger)
